eukaryotic translation initiation factor 3 complex, eIF3m
Candida dubliniensis CD36, Gene Ontology annotations

An eukaryotic translation initiation factor 3 complex that contains the PCI-domain protein eIF3m.

Identifier: GO:0071541
Synonyms: eIF3m-containing eukaryotic translation initiation factor 3 complex
Parent terms: is a eukaryotic translation initiation factor 3 complex
Aspect: cellular component
Evidence codes: IEA electronic annotation

Genes annotated directly: part of, IEA (6):
CD36_52430, NIP1, PRT1, RPG1A, TIF34, TIF35
